abnormal cardiac neural crest cell morphology
Mus musculus, Mouse Genome Informatics, Mammalian Phenotype annotations of single-gene genotypes

any structural anomaly of the cardiac neural crest cells (NCCs), a subpopulation of cranial NCCs originating from the lower hindbrain between the otic placode and third somite; cardiac NCCs migrate to the circumpharyngeal ridge (an arc-shape ridge located dorsal to the forming caudal pharyngeal arches) and then into the 3rd, 4th and 6th pharyngeal arches and the cardiac outflow tract (OFT); cardiac NCCs contribute to the remodeling of arch arteries, septation of the cardiac OFT, closure of the ventricular septum, and innervation of the cardiac ganglia

Identifier: MP:0012747
Synonyms: abnormal cardiac NCC morphology
Parent terms: is a abnormal cardiovascular development; is a abnormal neural crest cell morphology
Child terms with annotated genes: decreased cardiac neural crest cell number (2); impaired cardiac neural crest cell differentiation (1)

Genes whose perturbation gives this phenotype (2):
- Ltbp1 (latent transforming growth factor beta binding protein 1): Ltbp1<tm1Veto>/Ltbp1<tm1Veto> PMID:17804598; Ltbp1<tm2Veto>/Ltbp1<tm2Veto> PMID:17804598
- Cited2 (Cbp/p300-interacting transactivator, with Glu/Asp-rich carboxy-terminal domain, 2): Cited2<tm1Bha>/Cited2<tm1Bha> PMID:11694877

Further genes annotated to more specific terms (2):
- Mrtfb (myocardin related transcription factor B)
- Ets1 (Ets proto-oncogene 1, transcription factor)
